Phenotype: resistance to chemicals: increased (sevoflurane)
Species: Saccharomyces cerevisiae S288C
Database: Saccharomyces Genome Database phenotype annotations
Parent terms: is a resistance to chemicals: increased

Genes whose perturbation gives this phenotype (1):
- BUL1 (ubiquitin-ubiquitin ligase BUL1): null, classical genetics PMID:10567550
